Organism: Homo sapiens
Source: Enrichr library Rare Diseases AutoRIF Gene Lists
Set type: genes associated with a disease
Resource: https://amp.pharm.mssm.edu/geneshot/

Genes (249):
ABO, ADM, AGA, AHR, AIDA, AKT1, ALK, AMACR, AMN, ANG, APBA1, APBA2, APC, APCS, AQP3, ASCL2, ATF1, ATM, ATOH1, ATP2B1, ATP2B4, BAD, BAX, BCR, BLK,
BRAF, C7, C9, CA2, CA9, CALB1, CALU, CAPS, CAST, CCK, CCS, CD14, CD19, CD24, CD4, CD44, CD68, CD83, CD99, CDH1, CDH17, CDK1, CDKN1A, CDKN1B, CDKN2A,
CDX1, CDX2, CEACAM5, CEACAM6, CFTR, CGA, CHAD, CHEK2, CHGA, CISH, CLCA1, CLDN3, CRTC1, CSK, CTAG1B, CTNNB1, DCC, DCLK1, DLL1, EGF, EGFR, ELF3, ELL, EML4, EPCAM,
ERBB2, ERCC1, EWSR1, F9, FABP1, FAP, FAS, FASLG, FBXW7, FCGBP, FEV, FGF1, FGF2, FHIT, FOS, FOXA2, FOXA3, FOXP3, G6PD, GAL, GALT, GAN, GAPDH, GATA3, GATA6,
GBA1, GCA, GDF15, GEM, GFAP, GFI1, GLA, GNAS, GPI, GRP, GSTP1, GSTT1, GSTT2, HES1, HGD, HLA-A, HLA-B, HLA-C, HNF4A, HP, HPGDS, HRAS, ICAM1, IDH1, IL13,
IL1B, IL33, IL33R, INS, JAG1, JAK3, KIT, KL, KLF4, KRAS, KRT20, KRT7, KY, LGR5, LPA, LPAR5, LTA, MAGED2, MALL, MAML2, MAP3K8, MARCO, MBP, MGMT, MIB1,
MKI67, MLH1, MOS, MSH2, MSH6, MTA1, MUC1, MUC13, MUC17, MUC2, MUC4, MUC5AC, MUC5B, MUC6, MUC7, MYC, NAP1L1, NAPSA, NEUROG3, NKX2-1, NKX3-1, NLRP1, NODAL, NOTCH1, NOTCH2,
NRAS, NRG1, OAT, PAX4, PAX8, PCNA, PDX1, PIK3CA, PIN4, PLA2G10, PLA2G2D, PLA2G5, PMS2, POLE, POMC, POR, PTEN, PTGER4, PTGS1, PTGS2, PXN, RAF1, RB1, REG1A, REG3A,
REG4, RETNLB, RHO, ROCK1, ROS1, RRM1, RUNX1, RUNX3, SATB2, SCGB1A1, SMAD4, SMARCA4, SMARCB1, SOX10, SOX2, SOX9, SPARC, SPDEF, SPINK1, SRC, SSTR5, STAT3, STAT6, STK11, SYMPK,
SYP, TBX21, TERT, TES, TFE3, TFEB, TFF1, TFF2, TFF3, TG, TKT, TLE3, TLR4, TMEM207, TNF, TNN, TP53, TP63, TTF1, VASP, VIM, VIP, VWF, WT1

Set: Goblet cell carcinoma
